severe congenital neutropenia 6
Caenorhabditis elegans, Alliance of Genome Resources disease annotations

A severe congenital neutropenia that has material basis in homozygous or compound heterozygous mutation in the JAGN1 gene on chromosome 3p25.3.

Identifier: DOID:0112134
Synonyms: autosomal recessive severe congenital neutropenia due to JAGN1 deficiency; SCN6; severe congenital neutropenia 6, autosomal recessive
Parent terms: is a severe congenital neutropenia; is a autosomal recessive disease
Evidence codes: IEA electronic annotation

Associated genes (1):
- K05C4.2 (Protein jagunal homolog): implicated via orthology, IEA based on JAGN1 (Hsa)
